Organism: Mus musculus
Source: Alliance of Genome Resources disease annotations
Evidence codes: IEA electronic annotation

Associated genes (5):
- Hbb-b2: implicated via orthology, IEA based on HBB (Hsa)
- Hbb-bt: implicated via orthology, IEA based on HBB (Hsa)
- Hbb-bh2: implicated via orthology, IEA based on HBB (Hsa)
- Hbb-b1: implicated via orthology, IEA based on HBB (Hsa)
- Hbb-bs: implicated via orthology, IEA based on HBB (Hsa)

Disease: hemoglobin C disease
A disease characterized by compensated hemolysis with a normal hemoglobin level or a mild to moderate anemia. There may be intermittent abdominal discomfort, splenomegaly, and slight jaundice.
Identifier: DOID:2859
Synonyms: Hb-C disease; hemoglobin C; hemoglobin C diseases
Parent terms: is a hemoglobinopathy
